Phenotype: Inappropriately normal thyroid-stimulating hormone level
Species: Homo sapiens
Database: Human Phenotype Ontology gene annotations
Description: A normal or elevated serum thyroid-stimulating hormone (TSH) level in the face of an elevation in circulating FT4 and/or FT3.
Identifier: HP:0033075
Synonyms: Inappropriately normal TSH
Parent terms: is a Abnormal circulating thyroid-stimulating hormone concentration

Genes with this phenotype in their diseases (4):
- THRB (thyroid hormone receptor beta): Resistance to thyroid hormone due to a mutation in thyroid hormone receptor beta (ORPHA:566243, very frequent)
- TBL1X (transducin beta like 1 X-linked): hypothyroidism, congenital, nongoitrous, 8 (OMIM:301033)
- IRS4 (insulin receptor substrate 4): hypothyroidism, congenital, nongoitrous, 9 (OMIM:301035)
- IGSF1 (immunoglobulin superfamily member 1): X-linked central congenital hypothyroidism with late-onset testicular enlargement (OMIM:300888, 16/16)
